GO term: positive regulation of inflammatory response
Species: Mus musculus
Database: Gene Ontology annotations
Description: Any process that activates or increases the frequency, rate or extent of the inflammatory response.
Identifier: GO:0050729
Synonyms: up regulation of inflammatory response; up-regulation of inflammatory response; upregulation of inflammatory response
Parent terms: is a positive regulation of defense response; is a positive regulation of response to external stimulus; is a regulation of inflammatory response
Regulates: positively regulates inflammatory response
Child terms with annotated genes: positive regulation of acute inflammatory response (36); positive regulation of chronic inflammatory response (5); positive regulation of inflammatory response to antigenic stimulus (23); positive regulation of leukotriene production involved in inflammatory response (1); positive regulation of respiratory burst involved in inflammatory response (2); positive regulation of inflammatory response to wounding (3); positive regulation of pyroptotic inflammatory response (12); positive regulation of neuroinflammatory response (18); positive regulation of histamine secretion by mast cell (4)
Aspect: biological process
Evidence codes: IBA biological aspect of ancestor; IDA direct assay; IEA electronic annotation; IGI genetic interaction; IMP mutant phenotype; ISO sequence orthology; ISS sequence or structural similarity; NAS non-traceable author statement

Genes annotated directly (81):
- Il1rl1 (interleukin 1 receptor-like 1): involved in, IMP PMID:19841166
- Osm (oncostatin M): involved in, IBA; ISO
- Zp3 (zona pellucida glycoprotein 3): involved in, IDA PMID:18667753
- Fem1a (fem 1 homolog a): involved in, IMP PMID:27315781
- Gpr4 (G protein-coupled receptor 4): involved in, IMP PMID:32058960
- Ccr1 (C-C motif chemokine receptor 1): acts upstream of or within, ISO | involved in, ISO
- Nkg7 (natural killer cell group 7 sequence): involved in, IMP PMID:32839608
- Il13 (interleukin 13): involved in, IMP PMID:24220297; IEA; ISO
- Napepld (N-acyl phosphatidylethanolamine phospholipase D): involved in, IMP PMID:25757720
- Tnfsf4 (tumor necrosis factor (ligand) superfamily, member 4): involved in, ISS; ISO
- Hyal2 (hyaluronoglucosaminidase 2): involved in, IEA; ISO; ISS PMID:19443707
- Lgals2 (lectin, galactose-binding, soluble 2): involved in, IDA PMID:18064431
- Nlrp3 (NLR family, pyrin domain containing 3): acts upstream of or within, ISO | involved in, NAS PMID:29255148; IDA PMID:34861190; IEA; ISO
- Tnip1 (TNFAIP3 interacting protein 1): involved in, IMP PMID:22011580
- Cebpb (CCAAT/enhancer binding protein beta): involved in, IGI with RNAcentral:URS00000B7E30_10090 (occurs in bone marrow) PMID:26526992
- Nmi (N-myc (and STAT) interactor): involved in, IMP PMID:29038465; IEA
- Gzmk (granzyme K): involved in, IDA PMID:39814882; IDA PMID:39914456; IEA; ISO
- Ifi35 (interferon-induced protein 35): involved in, IMP PMID:29038465; IEA; ISO
- Ptger4 (prostaglandin E receptor 4 (subtype EP4)): acts upstream of or within, ISO | involved in, IDA PMID:19465928
- Cx3cl1 (C-X3-C motif chemokine ligand 1): involved in, IEA
- Dhx9 (DExH-box helicase 9): involved in, IMP PMID:28636595
- Tslp (thymic stromal lymphopoietin): involved in, IBA; ISO
- Il33 (interleukin 33): involved in, IDA PMID:19841166; IBA
- Stat5a (signal transducer and activator of transcription 5A): acts upstream of or within, IGI with Stat5b PMID:10652277 | involved in, IEA
- Ccr1l1 (C-C motif chemokine receptor 1 like 1): acts upstream of or within, ISO | involved in, ISO
- Ccr2 (C-C motif chemokine receptor 2): involved in, IDA PMID:20234092
- Cd47 (CD47 antigen (Rh-related antigen, integrin-associated signal transducer)): acts upstream of or within, IMP PMID:10816079 | involved in, IEA; IBA
- Il18 (interleukin 18): involved in, IMP PMID:26638073
- Gna14 (guanine nucleotide binding protein, alpha 14): acts upstream of or within, ISO | involved in, IEA; ISO
- Stat5b (signal transducer and activator of transcription 5B): acts upstream of or within, IGI with Stat5a PMID:10652277 | involved in, IEA
- Nlrp10 (NLR family, pyrin domain containing 10): involved in, IMP PMID:27221772
- Aim2 (absent in melanoma 2): acts upstream of or within, ISO | involved in, NAS PMID:20351693
- Abcc1 (ATP-binding cassette, sub-family C member 1): involved in, IMP PMID:9359705
- Nlrp1b (NLR family, pyrin domain containing 1B): involved in, NAS PMID:25879281; ISO
- Adam8 (a disintegrin and metallopeptidase domain 8): involved in, IDA PMID:19397475
- Ninj1 (ninjurin 1): involved in, IDA PMID:26677008; ISO
- Tnfrsf1a (tumor necrosis factor receptor superfamily, member 1a): acts upstream of or within, IMP PMID:11588035; IMP (occurs in keratinocyte) PMID:24211183
- Nfkb1 (nuclear factor of kappa light polypeptide gene enhancer in B cells 1, p105): acts upstream of or within, ISO
- Pdcd4 (programmed cell death 4): involved in, IMP PMID:17114484; IMP (part of cellular response to lipopolysaccharide) PMID:19946272
- Lpl (lipoprotein lipase): involved in, IGI with Lpl (occurs in macrophage) PMID:22963823; IEA; ISO
- Fabp4 (fatty acid binding protein 4, adipocyte): acts upstream of or within, IMP PMID:15684432
- Ttc1 (tetratricopeptide repeat domain 1): acts upstream of or within, ISO | involved in, IEA
- Cebpa (CCAAT/enhancer binding protein alpha): involved in, IMP PMID:21131957
- Htr2a (5-hydroxytryptamine (serotonin) receptor 2A): involved in, ISO; IEA
- Il17rb (interleukin 17 receptor B): acts upstream of or within, IMP PMID:18768888
- Adora3 (adenosine A3 receptor): acts upstream of or within, IGI with Ada PMID:15240734; IMP PMID:15240734
- Tlr2 (toll-like receptor 2): involved in, IGI with ComplexPortal:CPX-1134 (occurs in mononuclear phagocyte; part of cellular response to amyloid-beta) PMID:22198949; ISO
- Nlrp6 (NLR family, pyrin domain containing 6): acts upstream of or within, ISO | involved in, IDA PMID:26494172; IEA; ISO
- Ddt (D-dopachrome tautomerase): involved in, IMP (part of cellular response to lipopolysaccharide) PMID:21817065
- Il16 (interleukin 16): involved in, IBA; IEA; ISO
- Setd4 (SET domain containing 4): involved in, IDA PMID:31376731; IBA
- Ccl24 (C-C motif chemokine ligand 24): involved in, IMP PMID:19841166
- Trpv4 (transient receptor potential cation channel, subfamily V, member 4): involved in, IMP (occurs in adipose tissue; causally upstream of positive regulation of macrophage chemotaxis) PMID:23021218
- Gpsm3 (G-protein signalling modulator 3 (AGS3-like, C. elegans)): acts upstream of or within, IMP PMID:23280397 | involved in, IBA
- Il17ra (interleukin 17 receptor A): acts upstream of or within, IMP PMID:18768888 | involved in, IDA PMID:33723527; IEA; ISO
- Casp1 (caspase 1): acts upstream of or within, ISO | involved in, NAS PMID:20351693; NAS PMID:25879281; IDA PMID:27270401; NAS PMID:29255148; 2 more
- Tlr6 (toll-like receptor 6): involved in, IGI with UniProtKB:O00206 (occurs in macrophage) PMID:20037584
- Camk2n1 (calcium/calmodulin-dependent protein kinase II inhibitor 1): involved in, IDA PMID:33746041
- Mefv (Mediterranean fever): involved in, IDA PMID:27270401
- S100a9 (S100 calcium binding protein A9 (calgranulin B)): involved in, ISS; ISO
- Ripk1 (receptor (TNFRSF)-interacting serine-threonine kinase 1): involved in, IMP PMID:31827281; IEA; ISO
- Sucnr1 (succinate receptor 1): acts upstream of or within, IMP (occurs in adipose tissue) PMID:28382382
- Fem1al (fem-1 homolog A like): acts upstream of or within, ISO
- Ccl7 (C-C motif chemokine ligand 7): acts upstream of or within, ISO | involved in, IEA; ISO
- Casp12 (caspase 12): involved in, IBA
- Nek7 (NIMA (never in mitosis gene a)-related expressed kinase 7): acts upstream of or within, ISO
- Tnfsf18 (tumor necrosis factor (ligand) superfamily, member 18): involved in, IMP (occurs in colon) PMID:24107315
- Clock (clock circadian regulator): involved in, IMP PMID:22894897
- Ldlr (low density lipoprotein receptor): involved in, IGI with RNAcentral:URS0000329B12_10090 (occurs in aortic endothelial cell) PMID:24255059
- Zbp1 (Z-DNA binding protein 1): involved in, IMP PMID:27819681
- Pycard (PYD and CARD domain containing): involved in, NAS PMID:20351693; IDA PMID:27270401; NAS PMID:29255148; IEA; 1 more
- S100a8 (S100 calcium binding protein A8 (calgranulin A)): involved in, ISS; IEA; ISO
- Ctss (cathepsin S): acts upstream of or within, IGI with Muc19 PMID:12163455
- Mdk (midkine): involved in, ISS; IEA; ISO
- Prkca (protein kinase C, alpha): acts upstream of or within, IMP PMID:12928424
- Ccl3 (C-C motif chemokine ligand 3): involved in, IGI with Zfp36 PMID:21784977
- Nlrp1a (NLR family, pyrin domain containing 1A): involved in, NAS PMID:25879281; ISO
- Casp4 (caspase 4, apoptosis-related cysteine peptidase): involved in, IMP PMID:23348507; IDA PMID:30392956; IDA PMID:34671164; IBA
- Pde2a (phosphodiesterase 2A, cGMP-stimulated): involved in, IMP PMID:21571906
- Tlr4 (toll-like receptor 4): involved in, IGI with UniProtKB:O00206 (occurs in macrophage) PMID:20037584; IEA; ISO
- Gsdmd (gasdermin D): acts upstream of or within, ISO | involved in, IDA (part of pyroptotic inflammatory response) PMID:27383986; ISO

Genes annotated directly: involved in, ISO (10):
Stat3, Lilra5, Ccl1, Agt, Ifng, Ets1, Serpine1, Gm5849, App, Snca

Genes annotated directly: involved in, IEA; ISO (14):
- Ccn4 (cellular communication network factor 4)
- Il1b (interleukin 1 beta)
- Lgals1 (lectin, galactose binding, soluble 1)
- Map3k8 (mitogen-activated protein kinase kinase kinase 8)
- Mapk13 (mitogen-activated protein kinase 13)
- Nfkbia (nuclear factor of kappa light polypeptide gene enhancer in B cells inhibitor, alpha)
- Nfkbiz (nuclear factor of kappa light polypeptide gene enhancer in B cells inhibitor, zeta)
- Syk (spleen tyrosine kinase)
- Tgfb1 (transforming growth factor, beta 1)
- Tlr3 (toll-like receptor 3)
- Tlr7 (toll-like receptor 7)
- Tlr9 (toll-like receptor 9)
- Tradd (TNFRSF1A-associated via death domain)
- Wnt5a (WNT family member 5A)

Complexes and other annotated entities (10):
- AIM2 inflammasome: involved in, NAS PMID:20351693
- Caspase-1 complex: involved in, IDA PMID:18725521
- Galectin-2 complex: involved in, IDA PMID:18064431
- NLRP1a inflammasome: involved in, NAS PMID:25879281
- NLRP1b inflammasome, allele-1 variant: involved in, NAS PMID:25879281
- NLRP1b inflammasome, allele-2 variant: involved in, NAS PMID:25879281
- NLRP1b inflammasome, allele-3 variant: involved in, NAS PMID:25879281
- NLRP1b inflammasome, allele-5 variant: involved in, NAS PMID:25879281
- NLRP3 inflammasome: involved in, NAS PMID:29255148
- Pyrin inflammasome: involved in, IDA PMID:27270401

Further genes annotated to more specific terms (72):
Tnfrsf11a Fcgr3 Zdhhc5 Tnf Clec16a Lrrk2 Tac1 Vamp7 Il6 Ighg2b Ighg3 Ccl5 Ido1 Gbp2b Kcnn4 Pde5a Gbp3 Adora2b Csf1r Nupr1 Gbp5 Fcgr1 Npy5r Mmp8 Cd24a
Vamp8 Btk Alox5ap Mapk1 Trem2 Ccr7 C2cd4a Pla2g3 Ptger3 Ctsc Ighe Kars1 Tnfsf11 Ighg1 Cnr1 Grn Traf1 Ighg2a C2cd4b Fcer1a C3 Ighg2c Tafa3 Lbp Snx4
Cd81 Casp3 Traf2 Zdhhc9 Casp8 Fcer1g Cd28 Pik3cg Plcg2 Rps19 Gbp2 Aoc3 Ffar3 Park7 Ptgs2 Ffar2 Ccr5 Ighg Ttbk1 Lta Mapk3 Stap1
